Organism: Rattus norvegicus
Source: Rat Genome Database disease ontology annotations
Evidence codes: ISO sequence orthology

Genes annotated directly (1):
- Hk1 (hexokinase 1): ISO from CTD; ISO from OMIM; ISO from ClinVar PMID:10915613

Disease: Charcot-Marie-Tooth disease type 4G
A Charcot-Marie-Tooth disease type 4 that has material basis in homozygous mutation in the HK1 gene on chromosome 10q22.
Identifier: DOID:0110196
Synonyms: Charcot-Marie-Tooth disease, autosomal recessive, type 4G; Charcot-Marie-Tooth disease, demyelinating, type 4G; Charcot-Marie-Tooth neuropathy type 4G; CMT4G; hereditary motor and sensory neuropathy Russe type; HMSNR
Parent terms: is a Charcot-Marie-Tooth disease type 4; is a autosomal recessive disease
